microRNA set: LOC728613
Species: Homo sapiens
Database: miEAA, NPInter precursor

microRNAs (12):
- hsa-mir-107
- hsa-mir-122
- hsa-mir-137
- hsa-mir-148a
- hsa-mir-148b
- hsa-mir-150
- hsa-mir-216b
- hsa-mir-24-1
- hsa-mir-29c
- hsa-mir-32
- hsa-mir-6807
- hsa-mir-6838
